Transcription factor: HOXC11 (homeobox C11)
Species: Homo sapiens
Database: ChEA3, ReMap ChIP-seq library
Content: genes near the strongest ChIP-seq peaks of the factor, merged over experiments

Putative targets (77):
MT-ND2 MT-TM MT-TQ MT-TI MT-TW MT-TA MT-TN MT-ND1 MT-TC MT-TL1 MT-TY MT-CO1 MT-RNR2 MT-TV MT-TS1 MT-TD MT-CO2 MT-RNR1 MT-TF MT-TK MT-ATP8 MT-ATP6 MT-CO3 MT-TG MT-ND3
MT-TR MT-ND4L MT-ND4 MT-TH MT-TS2 MT-TL2 MT-ND5 MT-ND6 MT-TE MT-CYB MT-TT MT-TP TERT RNU6-936P MIR4457 PACERR MIR34A PTGS2 HOXC11 IL10 HOTAIR CSF3 EEF1A1 AKAP19 CALCR
MIR6884 GNGT1 SNORD124 HOXC10 HOXC-AS3 HOXC6 MIR196A2 HOXC12 PCBD2 HOXC9 GPR157 HOXC-AS2 IL19 HOXC-AS1 HAT1 LNCTAM34A RN7SL827P HOXC13-AS HOXC13 HOXC8 PSMD3 RNU6-182P THRA CATSPER3 HOXC4
MED24 MIR34AHG
